Organism: Homo sapiens
Source: SynGO

Annotated genes (1):
- EPHB2 (EPH receptor B2): PMID 11136979 (intacttissue, cultneuron, confocal, wb, ip, overexpression, antibody)

Synaptic term: postsynaptic membrane assembly
GO term: GO:0097104
